# GO0001516 prostaglandin biosynthetic process

Organism: Mus musculus
Source: miEAA, miRWalk GO mature

microRNAs (4):
- mmu-miR-101a-3p
- mmu-miR-199a-3p
- mmu-miR-9-5p
- mmu-let-7b-5p
